heme B biosynthetic process (GO:0006785)
Homo sapiens, miEAA, GO Annotations indirect mature

microRNAs (3):
hsa-miR-1-3p hsa-miR-26b-5p hsa-miR-7113-5p
